StemCell_Tsai07_13genes
Homo sapiens, GeneSigDB

Table 2. Genes up-regulated by 2-fold or greater after radiation exposure in vitro in the MCF7  SF539  and DU145 cells * Maximal gene induction compared with untreated controls over the 24-h period after either SD or MF protocols. † Genes up-regulated by IFN

Tissue: Stem Cell
Study organism: Human
Platform: Custom cDNA Array
Source paper: PMID 17440099, Table21

Genes (13):
ISG15, IFIT2, TNFRSF11B, LGALS3BP, IFI6, CD69, CFB, A2M, IFITM1, LIPC, BST2, HBB, OAS3
